Malignant neoplasm of uterus
Homo sapiens, Enrichr library PheWeb 2019

Set type: genes mapped to variants associated with a trait
Resource: http://pheweb.sph.umich.edu/

Genes (26):
- LMCD1 (LIM and cysteine rich domains 1)
- TP73 (tumor protein p73)
- BUD13 (BUD13 spliceosome associated protein)
- LCN15 (lipocalin 15)
- GAB4 (GRB2 associated binding protein family member 4)
- MMP26 (matrix metallopeptidase 26)
- LMX1B (LIM homeobox transcription factor 1 beta)
- CT83 (cancer/testis antigen 83)
- LDB2 (LIM domain binding 2)
- GULP1 (GULP PTB domain containing engulfment adaptor 1)
- ETV1 (ETS variant transcription factor 1)
- RSF1 (remodeling and spacing factor 1)
- CRPPA (CDP-L-ribitol pyrophosphorylase A)
- TPP2 (tripeptidyl peptidase 2)
- CLNS1A (chloride nucleotide-sensitive channel 1A)
- SUMF1 (sulfatase modifying factor 1)
- STXBP6 (syntaxin binding protein 6)
- ADAMTS8 (ADAM metallopeptidase with thrombospondin type 1 motif 8)
- ELFN2 (extracellular leucine rich repeat and fibronectin type III domain containing 2)
- KCTD8 (potassium channel tetramerization domain containing 8)
- NPHS1 (NPHS1 adhesion molecule, nephrin)
- TRAPPC9 (trafficking protein particle complex subunit 9)
- LMO4 (LIM domain only 4)
- EML6 (EMAP like 6)
- SPTB (spectrin beta, erythrocytic)
- DGKB (diacylglycerol kinase beta)
